# visual epilepsy

Organism: Homo sapiens
Source: Harmonizome dataset DISEASES Text-mining Gene-Disease Association Evidence Scores
Set type: disease
Association: gene-disease associations from automated text-mining of biomedical literature
Measurement: association by text-mining

Genes (12):
CLN8, ERG28, MFSD8, CLN6, CLN5, BNIP3L, STX8, TPP1, PPT1, BNIP3, CLN3, DNAH8
